7-Amino-4-methylcoumarin
Homo sapiens, DSigDB

Evidence: ChEMBL activity

Targets (2):
- HSD17B10 (hydroxysteroid 17-beta dehydrogenase 10): Potency 3162.3 nM; Potency 7943.3 nM
- GAA (alpha glucosidase): Potency 35481.3 nM
